Organism: Mus musculus
Source: MSigDB 2026.2.Mm, GO biological process

Members (36):
Pla2g12b Mpo Pnlip Lcat Pltp Apoa1 Pla2g10 Pnliprp2 Apoc3 Pla2g3 Pla2g5 Taf8 Mttp Angptl3 Pla2g2e Apoa5 Apoe Apoa2 Angptl4 Scarb1 Abcg1 Gpihbp1 Apoc1 Nr1h4 Pla2g7
Apoh Lipg Pnliprp1 Lipc Abca5 Lpl Apom Diaph3 Apob Apoc2 Apoa4

Gene list: GOBP_PROTEIN_CONTAINING_COMPLEX_REMODELING
protein-containing complex remodeling
Exact source: GO:0034367
